Gene list: 19303107-Table2
Species: Homo sapiens
Database: Harmonizome dataset GeneSigDB Published Gene Signatures
Study: PMID:19303107
Link: http://genesigdb.org/genesigdb/signaturedetail.jsp?signatureId=19303107-Table2
Set type: PubMedID
Association: gene-PubMedID associations by PubMedID of publication reporting gene signature
Measurement: association by data aggregation

Genes (20):
- UPK3A (uroplakin 3A)
- SYNM (synemin)
- MYH11 (myosin heavy chain 11)
- DNAI1 (dynein axonemal intermediate chain 1)
- AQP1 (aquaporin 1 (Colton blood group))
- P2RX1 (purinergic receptor P2X 1)
- UPK1B (uroplakin 1B)
- PCP4L1 (Purkinje cell protein 4 like 1)
- SMTN (smoothelin)
- KRT15 (keratin 15)
- DES (desmin)
- KRT5 (keratin 5)
- MYL4 (myosin light chain 4)
- AQP3 (aquaporin 3 (Gill blood group))
- ACTA2 (actin alpha 2, smooth muscle)
- UPK1A (uroplakin 1A)
- S100A9 (S100 calcium binding protein A9)
- TNXB (tenascin XB)
- ART3 (ADP-ribosyltransferase 3 (inactive))
- KRT4 (keratin 4)
